Relations of Homo sapiens TOR1AIP1 in MSigDB transcription factor motif sets, through Pathway Commons

TOR1AIP1 has its expression controlled by E4F1; GATA1; IRF1; IRF8; JUN; MYB; MYOD1; REPIN1; UBP1.